Gene list: marginal zone b-cell lymphoma
Species: Homo sapiens
Database: Harmonizome dataset DISEASES Text-mining Gene-Disease Association Evidence Scores
Description: A B-cell lymphoma that is characterized by initial formation in the marginal zones of lymph tissue. (Human Disease Ontology, DOID_0050748)
Set type: disease
Association: gene-disease associations from automated text-mining of biomedical literature
Measurement: association by text-mining

Genes (154):
MALT1 CD5 BIRC3 BCL10 BCL6 IGH CCND1 CD19 IGHV5-51 FOXP1 IGHV4-34 ITGAE TMEM209 PAX5 SLC35B2 CD79B IGHV3-64 MAP3K14 IGKV3-15 COPG2 CD79A ADAM3A PLA2G4D CARD11 IGHV3-74
TNFAIP3 IGHV3-7 TCL1A PAX2 AMOTL1 IGHV4-39 NOTCH2 TP53 SCAPER SPEN GNG11 IGHV3-9 CD38 OCIAD1 RBM15 IGHV1-2 CD22 IGKV1-39 CD27 SIRPB1 NOTCH2NLA ZC3HC1 PCDH9 MYD88 GPR15
IRF4 SOX11 CELSR1 LPXN DUSP22 FUT4 FBXO11 CLLU1 DTX1 FAT4 SND1 AICDA IGHV1-69 IGKV1D-42 NODAL TFDP1 ANXA1 CDR2 DDX6 PICALM STAB1 CALU TRRAP MTUS1 BCL3
MNDA MAML1 SERPINA9 AGO2 JAM3 TRAF3 TRAF5 MIR26B BCR MIB1 JUND IGKV3-20 IRF5 IFNGR2 CRNN GML NFKB2 CD81 CXCR5 MIR27B PTPRJ CDKN2A AOC3 CDK6 CBFA2T3
CXCR3 PRKCA CRTC1 DPP8 CXCL13 TNFSF13B CD72 CLPTM1L SEMG1 MAML2 NCAM1 CXCL6 ATM SERPING1 PDLIM7 TNIP1 MIR100 KMT2B REL ETS1 SETX TNFRSF13C RAD51C SMUG1 HYLS1
CCND3 STMN1 CUL1 CRABP2 NOTCH1 BCL11A NDN CDC25B BCL2 MIR21 CD200 CDK7 CAV2 PTPRC DAP ALK IRAK1 CXCL9 MIR223 CD40 EP300 USH2A SELPLG ICAM3 MIR145
MIR146A C1S FBL CREBBP
